Organism: Homo sapiens
Source: miEAA, NPInter mature

microRNAs (16):
- hsa-miR-548c-3p
- hsa-miR-887-3p
- hsa-miR-500a-3p
- hsa-miR-3184-3p
- hsa-miR-423-5p
- hsa-miR-296-3p
- hsa-miR-486-3p
- hsa-miR-125b-5p
- hsa-miR-501-3p
- hsa-miR-4274
- hsa-miR-4328
- hsa-miR-4307
- hsa-miR-3126-3p
- hsa-miR-3121-3p
- hsa-miR-33a-3p
- hsa-miR-1272

microRNA set: CTDSP1
